Riviciclib
Homo sapiens, Probes & Drugs

Targets (29):
- AKT3 (AKT serine/threonine kinase 3): biochemical pActivity 5.23
- CAMK2G (calcium/calmodulin dependent protein kinase II gamma): biochemical pActivity 5.87
- CAMKK2 (calcium/calmodulin dependent protein kinase kinase 2): biochemical pActivity 5.19
- CASK (calcium/calmodulin dependent serine protein kinase): biochemical pActivity 7.88
- CCNA2 (cyclin A2): biochemical pActivity 6.65
- CCNB1 (cyclin B1): biochemical pActivity 7.1
- CCND1 (cyclin D1): biochemical pActivity 7.2; cellular pActivity 7.2
- CCNE1 (cyclin E1): biochemical pActivity 5.55; cellular pActivity 5.59
- CCNH (cyclin H): biochemical pActivity 5.54
- CCNT1 (cyclin T1): biochemical pActivity 7.7
- CDK1 (cyclin dependent kinase 1): inhibitor; biochemical pActivity 7.1
- CDK12 (cyclin dependent kinase 12): biochemical pActivity 5.5
- CDK16 (cyclin dependent kinase 16): biochemical pActivity 5.42
- CDK2 (cyclin dependent kinase 2): biochemical pActivity 6.65
- CDK4 (cyclin dependent kinase 4): biochemical pActivity 7.2; cellular pActivity 7.2
- CDK7 (cyclin dependent kinase 7): biochemical pActivity 5.54
- CDK9 (cyclin dependent kinase 9): biochemical pActivity 7.7
- CDKL5 (cyclin dependent kinase like 5): biochemical pActivity 7.62
- CILK1 (ciliogenesis associated kinase 1): biochemical pActivity 6.05
- DDX42 (DEAD-box helicase 42): biochemical pActivity 8.7
- GSK3A (glycogen synthase kinase 3 alpha): biochemical pActivity 6.57
- GSK3B (glycogen synthase kinase 3 beta): biochemical pActivity 5.57
- MAPK15 (mitogen-activated protein kinase 15): biochemical pActivity 6.15
- MET (MET proto-oncogene, receptor tyrosine kinase): biochemical pActivity 5.18
- MNAT1 (MNAT1 component of CDK activating kinase): biochemical pActivity 5.54
- NLK (nemo like kinase): biochemical pActivity 5.83
- PLK1 (polo like kinase 1): biochemical pActivity 7.68
- PRKCD (protein kinase C delta): biochemical pActivity 5.62
- PRKD3 (protein kinase D3): biochemical pActivity 5.59
